Organism: Mus musculus
Source: Enrichr library MGI Mammalian Phenotype 2017
Set type: genes associated with a phenotype

Genes (19):
Pip4k2b Glp1r Agtr2 Gck Cebpa Trarg1 Irs2 Sorbs1 Txnip Mgat4a Lepr Klb Pde10a Tlr2 E2f1 Hsd11b1 Scg5 Gal Ppara

Gene list: MP:0001560 abnormal circulating insulin level
